skew
Homo sapiens, Harmonizome dataset GeneRIF Biological Term Annotations

Set type: biological term
Association: gene-biological term associations from literature-supported statements describing functions of genes
Measurement: association by literature curation

Genes (9):
IL18 ICAM1 JAK2 IL6 IL2RA LIF CACNA1A IL10 IL4
